Set: PIPERLONGUMINE
Species: Homo sapiens
Database: Harmonizome dataset DGIdb Drug Targets 2026
Link: https://dgidb.org/results?searchType=drug&searchTerms=PIPERLONGUMINE
Set type: drug
Association: protein-drug associations by data aggregation and curation
Measurement: association by data aggregation

Genes (9):
- MITF (melanocyte inducing transcription factor)
- PAX8 (paired box 8)
- TARDBP (TAR DNA binding protein)
- ATXN2 (ataxin 2)
- ALDH1A1 (aldehyde dehydrogenase 1 family member A1)
- IDH1 (isocitrate dehydrogenase (NADP(+)) 1)
- MAPT (microtubule associated protein tau)
- TP53 (tumor protein p53)
- GMNN (geminin DNA replication inhibitor)
